Organism: Homo sapiens
Source: Harmonizome dataset GO Biological Process Annotations 2025
Set type: biological process
Association: gene-biological process associations from curated gene annotations
Measurement: association by literature curation

Genes (17):
- AP3B1 (adaptor related protein complex 3 subunit beta 1)
- AP3B2 (adaptor related protein complex 3 subunit beta 2)
- AP3D1 (adaptor related protein complex 3 subunit delta 1)
- AP3M1 (adaptor related protein complex 3 subunit mu 1)
- AP3M2 (adaptor related protein complex 3 subunit mu 2)
- AP3S1 (adaptor related protein complex 3 subunit sigma 1)
- AP3S2 (adaptor related protein complex 3 subunit sigma 2)
- BLOC1S1 (biogenesis of lysosomal organelles complex 1 subunit 1)
- BLOC1S2 (biogenesis of lysosomal organelles complex 1 subunit 2)
- BLOC1S3 (biogenesis of lysosomal organelles complex 1 subunit 3)
- BLOC1S4 (biogenesis of lysosomal organelles complex 1 subunit 4)
- BLOC1S5 (biogenesis of lysosomal organelles complex 1 subunit 5)
- BLOC1S6 (biogenesis of lysosomal organelles complex 1 subunit 6)
- DTNBP1 (dystrobrevin binding protein 1)
- KIF1B (kinesin family member 1B)
- SNAPIN (SNAP associated protein)
- TRIM46 (tripartite motif containing 46)

Set: synaptic vesicle transport along microtubule
Link: http://amigo.geneontology.org/amigo/term/GO:0099517
